Organism: Mus musculus
Source: RegNetwork

Targets (231):
A830018L16Rik, Acaa2, Acyp2, Afg3l2, Aggf1, Ahctf1, Aknad1, Aldob, Amot, Anxa9, Arhgef9, Asgr2, Atg2a, Atrn, Atxn7, Avpi1, B230219D22Rik, BC003331, Bcan, Bcl6, Bcl7b, Bcl9, Bfar, Bhlhe22, Bmpr2,
Borcs6, Braf, Brap, Btg1, C87414, Calm2, Capn13, Cbx4, Ccdc3, Ccdc70, Ccdc92b, Cd59b, Cd63, Cd83, Cdadc1, Cep70, Cggbp1, Chchd7, Chst2, Cldn7, Cnot1, Cnpy4, Cntn1, Colgalt1, Cops2,
Coro1b, Crispld2, Ctla4, Cyb5rl, Cyp4f15, Cystm1, Dcaf6, Dcp1a, Ddx52, Dennd2b, Diaph2, Dmd, Dnah7b, Dtx3, Dtx4, Efna1, Eif3a, Eif4ebp3, Ell, Emc2, Epc1, Erc2, Etv1, Fam98a, Fasl,
Fcrl1, Fmr1, Fos, Gabarapl1, Galnt14, Galnt18, Gbp5, Gfm1, Gins4, Gpc4, Greb1, Gria1, Grid1, Gtf2e1, Hapstr1, Hcfc1r1, Heatr6, Hells, Hmgb1, Hpse, Hyal2, Hyou1, Igfbp5, Ino80, Ipo5,
Itfg2, Itga1, Itga7, Itgad, Itpr2, Kbtbd11, Kbtbd13, Kcnd2, Kcnmb4, Kdm3b, Keap1, Krt9, Lamp2, Larp6, Ldoc1, Lmnb1, Lrp1, Lrp8, Lrrc38, Ltbp1, Magi1, Map2, Map3k1, Mbd5, Mcmbp,
Mecp2, Meis1, Mex3b, Mid2, Miip, Mtfr1l, Mup5, Myog, Neo1, Nisch, Nova1, Nrk, Nudt16l1, Padi1, Pak3, Parp9, Patl1, Pcbp2, Pcf11, Pcsk5, Pdzd11, Per1, Phf23, Phyh, Pid1,
Plekha3, Pogz, Ppp1r3f, Ppp3r1, Ppp6r1, Prdm8, Prrg2, Ptpn13, Ptprd, Ptprg, Qrich1, Rabgef1, Rarb, Rbbp6, Rbm28, Resf1, Rfxank, Rhbdd1, Rnf139, Rnf227, Rtl3, Ryr2, Samsn1, Saraf, Sema6d,
Sertad3, Setd2, Slc23a2, Slc27a3, Slc35a1, Slc35f3, Smad1, Smad6, Smarca4, Smarca5, Smarcd2, Smim8, Snrpa1, Snrpb, Snw1, Spag8, Ssxb1, Ssxb2, Ssxb3, Ssxb5, Stard13, Stmn4, Stx4a, Suv39h1, Syncrip,
Tardbp, Tasl, Tbc1d30, Tbx6, Terf2, Thsd7b, Timm44, Tk2, Tmem86a, Tnfsf8, Trak2, Trim39, Trpv4, Tsc22d2, Tsen34, Tulp1, Ube2d3, Usp33, Vamp1, Vstm2b, Ybx1, Ylpm1, Zbtb10, Zbtb5, Zeb1,
Zfp148, Zfp46, Zfp788, Zfp821, Zfp827, Zic3

Regulator: mmu-miR-880-3p
